# Cytotoxic_T-lymphocyte (part 2 of 2)

Organism: Homo sapiens
Source: Enrichr library Jensen TISSUES
Set type: genes or proteins expressed in a tissue or cell type
Resource: http://tissues.jensenlab.org/

Genes, continued:
MTCH1, MTCH2, MTCP1, MTDH, MTF2, MTHFD1, MTHFD2, MTHFS, MTIF2, MTIF3, MTMR1, MTMR14, MTMR2, MTMR4, MTMR6, MTMR9, MTOR, MTPAP, MTPN, MTR, MTREX, MTRF1, MTRFR, MTRR, MTSS1,
MTSS2, MTX1, MUC19, MUC3A, MUS81, MUTYH, MVP, MX1, MX2, MXI1, MXRA7, MYBL1, MYBL2, MYC, MYCBP2, MYCBPAP, MYD88, MYDGF, MYG1, MYH14, MYH7B, MYH9, MYL10, MYL12A, MYL12B,
MYL6, MYL6B, MYLIP, MYO10, MYO18A, MYO18B, MYO1F, MYO1G, MYO5B, MYO7B, MYO9A, MYO9B, MYRF, N4BP2L1, N4BP2L2, NAA10, NAA15, NAA16, NAA20, NAA35, NAA38, NAA50, NAA60, NAAA, NAALADL2,
NAB2, NACA, NACC1, NADK, NADK2, NAE1, NAGK, NAGLU, NAGPA, NANS, NAP1L1, NAP1L4, NAPA, NAPRT, NARF, NARS1, NASP, NAT10, NAT16, NAT9, NAXD, NBAS, NBEA, NBEAL1, NBEAL2,
NBN, NBR1, NCALD, NCAPD3, NCAPG2, NCBP2, NCF2, NCK1, NCK2, NCKAP1L, NCLN, NCOA1, NCOA3, NCOA4, NCOA7, NCOR1, NCOR2, NCR3, NCSTN, NDE1, NDEL1, NDFIP1, NDRG1, NDRG3, NDST2,
NDUFA1, NDUFA10, NDUFA11, NDUFA12, NDUFA13, NDUFA2, NDUFA5, NDUFA6, NDUFA7, NDUFA9, NDUFAB1, NDUFAF3, NDUFAF5, NDUFAF7, NDUFB1, NDUFB10, NDUFB11, NDUFB2, NDUFB3, NDUFB4, NDUFB5, NDUFB6, NDUFB7, NDUFB8, NDUFB9,
NDUFC1, NDUFC2, NDUFS1, NDUFS2, NDUFS3, NDUFS4, NDUFS5, NDUFS6, NDUFS7, NDUFS8, NDUFV1, NDUFV2, NECAB1, NECAP1, NECAP2, NEDD1, NEDD8, NEDD9, NEIL1, NEK7, NEK9, NELFB, NELFE, NELL2, NEXN,
NFAM1, NFATC1, NFATC2IP, NFATC3, NFATC4, NFE2L1, NFE2L2, NFKB1, NFKBIA, NFKBIZ, NFU1, NFYB, NFYC, NGDN, NGLY1, NGRN, NHERF1, NHP2, NIBAN1, NIF3L1, NIFK, NINL, NIPA2, NIPAL1, NIPAL3,
NIPBL, NIPSNAP1, NISCH, NIT1, NKAIN4, NKAP, NKG7, NKIRAS2, NKTR, NLGN1, NLRC5, NLRP1, NLRX1, NME1-NME2, NME4, NMI, NMRK1, NMT1, NMT2, NNAT, NOAZFP, NOB1, NOC3L, NOL11, NOL12,
NOL4L, NOL6, NOL7, NOL8, NOL9, NOLC1, NOM1, NOMO1, NONO, NOP10, NOP14, NOP2, NOP53, NOP56, NOSIP, NOTCH1, NOTCH2, NOTCH2NLA, NOTCH4, NPAT, NPC1, NPC2, NPDC1, NPEPL1, NPEPPS,
NPHP3, NPIPB3, NPLOC4, NPM1, NPPA, NPR1, NPRL2, NR2C2, NR3C1, NR5A1, NRBP1, NRBP2, NRDC, NRIP1, NRK, NRSN2, NSA2, NSF, NSL1, NSMAF, NSMCE3, NSMCE4A, NSMF, NSRP1, NT5C,
NT5C1B, NT5C2, NT5C3B, NT5E, NTAN1, NUBP2, NUBPL, NUCB1, NUCB2, NUCKS1, NUCLEOLIN, NUDCD1, NUDT1, NUDT12, NUDT21, NUDT3, NUDT4, NUDT9, NUF2, NUMA1, NUMBL, NUP107, NUP133, NUP153, NUP205,
NUP210, NUP210L, NUP43, NUP50, NUP54, NUP85, NUP88, NUP93, NUP98, NUTF2, NUTM2F, NXF1, NXPE1, NXPH3, NXT1, NYAP2, OARD1, OAS3, OAT, OAZ1, OAZ2, OCA2, OCIAD1, OCSTAMP, ODC1,
ODR4, OFD1, OGA, OGDH, OGFOD2, OGFR, OGT, OLA1, OMA1, OPTN, OR10G7, OR52K1, OR5T3, ORAI3, ORC4, ORMDL2, OS9, OSBP, OSBPL2, OSBPL8, OSGEP, OSTF1, OSTM1, OTUB1, OTUD4,
OTUD6B, OVOL3, OXA1L, OXCT1, OXSR1, P2RX5, P2RY8, P4HA1, P4HB, P4HTM, PA2G4, PABPC4, PABPN1, PACS1, PACSIN2, PADI1, PAF1, PAFAH1B1, PAG1, PAGE3, PAK2, PAK4, PALM3, PAM, PAM16,
PAN2, PAN3, PANK2, PANK3, PANK4, PAPOLA, PAPSS1, PAQR4, PAQR6, PARK7, PARL, PARP1, PARP10, PARP12, PARP4, PARP8, PARP9, PASK, PATJ, PAXBP1, PAXX, PBRM1, PBX2, PBXIP1, PCBP1,
PCBP2, PCBP4, PCCB, PCDH10, PCDH11X, PCDH12, PCED1B, PCF11, PCGF3, PCID2, PCM1, PCMT1, PCMTD2, PCNA, PCNP, PCNT, PCSK9, PCYOX1L, PDAP1, PDCD10, PDCD11, PDCD4, PDCD6, PDCD6IP, PDCL2,
PDCL3, PDE12, PDE4B, PDE7A, PDGFC, PDHA1, PDHB, PDIA3, PDIA4, PDIA5, PDIA6, PDLIM2, PDS5A, PDSS1, PDXDC1, PDXK, PDZD4, PDZD9, PEBP1, PEF1, PELI1, PELP1, PEPD, PER1, PER2,
PER3, PEX11B, PEX16, PEX2, PFAS, PFDN2, PFDN4, PFDN5, PFDN6, PFKFB3, PFKFB4, PFKL, PFKP, PFN1, PFN2, PGAM1, PGAM4, PGAP2, PGAP6, PGBD2, PGGHG, PGK1, PGLS, PGM1, PGM2,
PGRMC1, PGRMC2, PGS1, PHACTR1, PHACTR2, PHB1, PHB2, PHC1, PHF1, PHF10, PHF11, PHF20, PHF20L1, PHF21A, PHF3, PHF6, PHIP, PHKA2, PHKB, PHKG2, PHLDB2, PHPT1, PHTF2, PHYHIP, PHYKPL,
PI4KA, PI4KB, PIANP, PIAS1, PICALM, PIEZO1, PIGC, PIGG, PIGK, PIGP, PIGT, PIH1D1, PIK3C2A, PIK3C2B, PIK3C3, PIK3CA, PIK3CD, PIK3IP1, PIK3R1, PIK3R4, PIKFYVE, PILRB, PIM1, PIM2, PIN4,
PIP, PIP4K2A, PIP4K2B, PIP4K2C, PISD, PITHD1, PITPNA, PITPNB, PITPNC1, PITPNM1, PITRM1, PIWIL4, PJA1, PJA2, PJVK, PKD1, PKHD1L1, PKM, PKN1, PKN2, PKP3, PLA2G2C, PLAAT4, PLAC8, PLCD1,
PLCD3, PLCG1, PLCL2, PLCXD1, PLD2, PLD3, PLEC, PLEK, PLEK2, PLEKHA1, PLEKHA7, PLEKHB1, PLEKHB2, PLEKHG5, PLEKHG6, PLEKHH2, PLEKHJ1, PLEKHM1, PLEKHM2, PLEKHO1, PLEKHO2, PLIN2, PLIN3, PLOD3, PLP2,
PLPBP, PLPP7, PLPPR2, PLSCR1, PLSCR3, PLTP, PLXDC1, PMAIP1, PMF1, PMPCA, PMPCB, PMS1, PMS2, PMVK, PNISR, PNKD, PNKP, PNMA1, PNN, PNP, PNPLA6, PNPO, PNPT1, PNRC1, PNRC2,
POC1B, POFUT2, POFUT3, POGK, POGLUT1, POGZ, POLB, POLD1, POLD4, POLDIP3, POLE3, POLG, POLI, POLL, POLR1D, POLR1E, POLR2A, POLR2B, POLR2E, POLR2F, POLR2G, POLR2H, POLR2J, POLR2J3, POLR2K,
POLR2L, POLR3E, POLR3H, POLR3K, POM121, POM121C, POMGNT1, POMP, POMT1, POP4, POP5, POT1, POTEF, POU6F2, PP2D1, PPA1, PPA2, PPCS, PPHLN1, PPIB, PPID, PPIE, PPIG, PPIH, PPIL3,
PPIL4, PPIP5K2, PPM1A, PPM1B, PPM1G, PPM1K, PPM1M, PPOX, PPP1CB, PPP1CC, PPP1R10, PPP1R11, PPP1R12A, PPP1R13B, PPP1R14A, PPP1R16B, PPP1R18, PPP1R2, PPP1R3B, PPP1R7, PPP1R8, PPP2CA, PPP2CB, PPP2R1A, PPP2R3A,
PPP2R3C, PPP2R5A, PPP2R5B, PPP2R5C, PPP2R5D, PPP2R5E, PPP3CA, PPP3CB, PPP3CC, PPP4C, PPP4R1, PPP4R3A, PPP4R3B, PPP6C, PPP6R1, PPP6R2, PPP6R3, PPRC1, PPT1, PPT2, PPWD1, PQBP1, PRAF2, PRAM1, PRCC,
PRCP, PRDM15, PRDM2, PRDM4, PRDX1, PRDX2, PRDX3, PRDX4, PRDX5, PRDX6, PRELID1, PREPL, PREX1, PRF1, PRICKLE1, PRICKLE2, PRICKLE4, PRKAA1, PRKACA, PRKACB, PRKAG1, PRKAR1A, PRKAR2A, PRKCB, PRKCH,
PRKCI, PRKCQ, PRKCSH, PRKD2, PRKDC, PRKG1, PRKRA, PRKRIP1, PRKX, PRMT1, PRMT2, PRMT5, PRMT9, PRNP, PRORP, PROSER2, PRP4K, PRPF18, PRPF19, PRPF3, PRPF31, PRPF38A, PRPF38B, PRPF40A, PRPF6,
PRPF8, PRPS1, PRPS2, PRPSAP1, PRPSAP2, PRR12, PRR13, PRR14, PRR5, PRR7, PRRC2B, PRRC2C, PRRT3, PRRX2, PRSS23, PRSS48, PRSS54, PRTFDC1, PRUNE1, PRXL2B, PSAP, PSD4, PSIP1, PSMA1, PSMA2,
PSMA3, PSMA4, PSMA5, PSMA6, PSMA7, PSMB1, PSMB10, PSMB2, PSMB3, PSMB4, PSMB5, PSMB6, PSMB7, PSMB8, PSMB9, PSMC1, PSMC2, PSMC3, PSMC4, PSMC5, PSMC6, PSMD1, PSMD10, PSMD11, PSMD12,
PSMD13, PSMD14, PSMD2, PSMD3, PSMD4, PSMD6, PSMD7, PSMD8, PSMD9, PSME1, PSME2, PSME3IP1, PSME4, PSMF1, PSMG1, PSMG2, PSPC1, PSTK, PSTPIP1, PTBP1, PTBP3, PTCD3, PTCH1, PTCHD3, PTDSS1,
PTEN, PTGER2, PTGER4, PTGES3, PTGES3L-AARSD1, PTGR1, PTK2B, PTOV1, PTP4A1, PTP4A2, PTPN11, PTPN12, PTPN18, PTPN2, PTPN22, PTPN4, PTPN6, PTPN7, PTPRA, PTPRC, PTPRE, PTRH2, PTRHD1, PTS, PTTG1IP,
PUF60, PUM1, PUM2, PUM3, PURA, PUS1, PUS7, PWP1, PWP2, PXN, PYCARD, PYCR1, PYCR2, PYGO1, PYGO2, PYHIN1, PYM1, QARS, QKI, QNG1, QRICH1, QSOX1, R3HCC1, R3HDM1, R3HDM2,
R3HDM4, RAB10, RAB11A, RAB11FIP5, RAB14, RAB1A, RAB1B, RAB21, RAB22A, RAB23, RAB27A, RAB29, RAB2B, RAB35, RAB3GAP1, RAB3GAP2, RAB3IL1, RAB4BP, RAB5A, RAB5C, RAB6A, RAB6C, RAB7A, RAB8A, RAB9A,
RABAC1, RABEPK, RABGAP1, RABGAP1L, RABGGTB, RABL2A, RABL3, RABL6, RAC1, RAC2, RACK1, RAD17, RAD21, RAD23A, RAD23B, RAD52, RAD54L, RAD9A, RAF1, RALB, RALBP1, RALGAPB, RALGDS, RALY, RAN,
RANBP1, RANBP2, RANBP3, RANBP6, RANBP9, RANGAP1, RANGRF, RAP1A, RAP1B, RAP1GDS1, RAP2A, RAP2B, RAP2C, RAPGEF3, RARRES2, RARS2, RASA1, RASA2, RASA4, RASA4B, RASAL3, RASEF, RASGRP1, RASGRP2, RASSF1,
RASSF2, RASSF5, RASSF7, RAX2, RB1CC1, RBBP4, RBBP6, RBBP7, RBBP8NL, RBCK1, RBFOX2, RBIS, RBL2, RBM10, RBM11, RBM12, RBM14, RBM15, RBM17, RBM22, RBM23, RBM25, RBM26, RBM28, RBM3,
RBM34, RBM38, RBM39, RBM42, RBM48, RBM5, RBM6, RBM7, RBM8A, RBMS1, RBMX2, RBMXL3, RBPJ, RCAN1, RCBTB1, RCC1L, RCHY1, RCN2, RCOR1, RCOR2, RCOR3, RCSD1, RDH11, REC114, RECQL,
RECQL5, REEP3, REEP4, REEP5, REG3G, RELA, RELCH, REM1, REPIN1, REPS1, RER1, RERE, RERG, RESF1, REST, RETREG1, RETREG2, RETREG3, RETSAT, REV1, REV3L, REX1BD, REXO2, RFC4, RFTN1,
RFTN2, RFX5, RFXANK, RGCC, RGP1, RGS1, RGS10, RGS14, RGS18, RGS19, RGS2, RGS22, RGS3, RGS6, RHBDD3, RHBDF2, RHCE, RHD, RHEB, RHNO1, RHOA, RHOC, RHOF, RHOH, RHOQ,
RHOT1, RHOT2, RIBC1, RIC8B, RICTOR, RIGI, RIMS1, RIN3, RING1, RIOK3, RIOX2, RIPK1, RIPOR2, RIPOR3, RLIG1, RMC1, RMDN3, RMND5A, RNASEH1, RNASEH2C, RNASEK-C17orf49, RNF10, RNF103, RNF11, RNF111,
RNF113A, RNF114, RNF115, RNF125, RNF126, RNF13, RNF130, RNF135, RNF138, RNF139, RNF145, RNF167, RNF187, RNF216, RNF31, RNF34, RNF38, RNF4, RNF44, RNF5, RNF6, RNF7, RNH1, RNPEP, RNPEPL1,
RNPS1, RO60, ROCK1, ROMO1, RORA, RPA1, RPA2, RPA3, RPAIN, RPF1, RPF2, RPIA, RPL10, RPL10A, RPL11, RPL14, RPL15, RPL17-C18orf32, RPL18, RPL18A, RPL19, RPL21, RPL22, RPL23, RPL24,
RPL26L1, RPL27, RPL27A, RPL28, RPL30, RPL32, RPL34, RPL35, RPL35A, RPL36, RPL36A, RPL36AL, RPL37, RPL37A, RPL38, RPL39, RPL4, RPL41, RPL5, RPL6, RPL8, RPL9, RPLP0, RPLP1, RPLP2,
RPN1, RPN2, RPP30, RPRD2, RPS10, RPS11, RPS13, RPS14, RPS15, RPS15A, RPS16, RPS17, RPS18, RPS19, RPS19BP1, RPS20, RPS21, RPS23, RPS24, RPS25, RPS26, RPS27A, RPS27L, RPS28, RPS29,
RPS3, RPS3A, RPS4X, RPS4Y1, RPS5, RPS6, RPS6KA1, RPS6KA3, RPS6KA5, RPS6KB2, RPS7, RPS8, RPS9, RPUSD3, RRAGA, RRAGC, RREB1, RRM1, RRN3, RRP1, RRP1B, RRS1, RSAD1, RSBN1, RSF1,
RSL1D1, RSL24D1, RSPH1, RSPH10B, RSPH10B2, RSPH4A, RSPO2, RSRC2, RSRP1, RSU1, RTBDN, RTCA, RTCB, RTF1, RTKN, RTL6, RTN3, RTN4, RTN4IP1, RTRAF, RUBCN, RUFY1, RUFY2, RUNX3, RUSC2,
RUSF1, RWDD1, RXRB, RXYLT1, RYBP, RYK, S100A10, S100A11, S100A13, S100A4, S100A5, S100B, S100PBP, S1PR1, SAA1, SACK1A, SACK1B, SACM1L, SACS, SAE1, SAFB, SAFB2, SAMD10, SAMD11, SAMD9,
SAMHD1, SAMM50, SAMSN1, SANBR, SAP18, SAP25, SAP30BP, SAR1A, SARAF, SARNP, SARS1, SART1, SART3, SASH3, SAT1, SATB1, SATL1, SBF1, SBF2, SBNO1, SBNO2, SCAF1, SCAF11, SCAF8, SCAMP2,
SCAMP3, SCAND3, SCAP, SCD5, SCFD1, SCGB1C1, SCLT1, SCML1, SCN10A, SCNM1, SCNN1A, SCO2, SCOC, SCP2, SCPEP1, SCRN1, SCYL1, SCYL2, SCYL3, SDCBP, SDF4, SDHAF1, SDHAF4, SDHB, SDHC,
SDHD, SDR39U1, SEC11A, SEC11C, SEC13, SEC14L1, SEC16A, SEC16B, SEC23A, SEC24A, SEC24B, SEC24C, SEC31A, SEC61A1, SEC61B, SEC61G, SEC62, SEC63, SECISBP2, SEH1L, SEL1L, SEL1L3, SELENOF, SELENOK, SELENOS,
SELENOT, SELENOW, SELL, SELPLG, SEM1, SEMA3F, SEMA4A, SEMA4B, SEMA4C, SEMA4D, SENP3, SENP6, SEPHS2, SEPTIN1, SEPTIN11, SEPTIN2, SEPTIN6, SEPTIN7, SEPTIN9, SERBP1, SERF1A, SERF1B, SERHL2, SERINC1, SERINC3,
SERINC5, SERP1, SERP2, SERPINB1, SERPINB12, SERPINB6, SERPINB9, SERTAD1, SERTAD2, SESN1, SET, SETD1B, SETD2, SETD3, SETD5, SETD6, SETD9, SETDB1, SETX, SF1, SF3A1, SF3A3, SF3B1, SF3B2, SF3B3,
SF3B5, SF3B6, SFI1, SFPQ, SFSWAP, SFT2D1, SFXN3, SFXN5, SGIP1, SGSM2, SGSM3, SH2B1, SH2B2, SH2B3, SH2D1A, SH3BGRL, SH3BGRL3, SH3BP5, SH3GL1, SH3GLB1, SH3KBP1, SH3RF2, SH3YL1, SHANK2, SHARPIN,
SHC1, SHFL, SHISA3, SHISA4, SHISA5, SHISAL2B, SHKBP1, SHLD2, SHMT2, SHOC2, SIDT1, SIGIRR, SIK3, SIN3B, SINHCAF, SIPA1L1, SIPA1L2, SIRAL2, SIRPG, SIRT1, SIRT2, SIRT3, SIRT7, SIT1, SKA2,
SKAP1, SKIC3, SKIC8, SKP1, SLA, SLAMF1, SLAMF6, SLAMF7, SLBP, SLC10A7, SLC11A2, SLC12A7, SLC12A9, SLC15A4, SLC16A7, SLC17A8, SLC1A5, SLC20A1, SLC22A9, SLC24A4, SLC25A1, SLC25A11, SLC25A18, SLC25A20, SLC25A22,
SLC25A3, SLC25A36, SLC25A38, SLC25A4, SLC25A44, SLC25A46, SLC25A47, SLC25A5, SLC25A51, SLC25A6, SLC26A7, SLC26A9, SLC27A3, SLC28A1, SLC2A14, SLC2A3, SLC2A4RG, SLC30A8, SLC30A9, SLC33A1, SLC35A2, SLC35A4, SLC35B1, SLC35D1, SLC35D2,
SLC35E2A, SLC35E2B, SLC37A3, SLC38A1, SLC38A10, SLC38A11, SLC38A2, SLC39A1, SLC39A11, SLC39A13, SLC39A6, SLC3A2, SLC40A1, SLC43A3, SLC44A3, SLC4A1, SLC4A1AP, SLC50A1, SLC5A3, SLC66A2, SLC6A17, SLC71A2, SLC75A1, SLC7A1, SLC7A6,
SLC7A6OS, SLC8B1, SLC9A6, SLC9A7, SLCO4C1, SLCO6A1, SLF1, SLF2, SLFN5, SLIRP, SLK, SLTM, SMAD2, SMAD3, SMAP2, SMARCA2, SMARCA4, SMARCA5, SMARCAD1, SMARCAL1, SMARCC1, SMARCC2, SMARCD1, SMARCE1, SMC1A,
SMC3, SMC4, SMC5, SMDT1, SMG5, SMIM29, SMN1, SMPD4, SMS, SMTNL2, SMURF2, SMYD2, SNAP23, SNAP29, SNAPC5, SNAPIN, SND1, SNF8, SNHG32, SNN, SNORC, SNRK, SNRNP200, SNRNP27, SNRNP35,
SNRNP48, SNRNP70, SNRPA, SNRPA1, SNRPB, SNRPB2, SNRPC, SNRPD1, SNRPD2, SNRPD3, SNRPF, SNRPG, SNU13, SNUPN, SNURF, SNW1, SNX1, SNX10, SNX17, SNX2, SNX22, SNX25, SNX27, SNX32, SNX4,
SNX5, SNX6, SOCS3, SOD1, SON, SORBS3, SORL1, SOS1, SP100, SP110, SP140, SP140L, SP3, SP8, SPAG17, SPAG7, SPAG9, SPATA13, SPATA16, SPATA18, SPATA20, SPATA2L, SPATA31G1, SPATA9, SPCS1,
SPCS2, SPDYA, SPEN, SPG11, SPG21, SPG7, SPIN1, SPIN2B, SPINT2, SPMIP4, SPMIP5, SPNS1, SPNS2, SPOCK2, SPON2, SPOP, SPPL2A, SPRED1, SPRYD3, SPTAN1, SPTBN1, SPTBN5, SPTLC1, SPTLC3, SQOR,
SQSTM1, SREBF2, SREK1, SREK1IP1, SRF, SRFBP1, SRGN, SRI, SRL, SRM, SRP14, SRP19, SRP54, SRP68, SRP72, SRP9, SRPK2, SRPK3, SRPRA, SRRD, SRRM1, SRRM2, SRRT, SRSF1, SRSF11,
SRSF2, SRSF3, SRSF4, SRSF5, SRSF6, SRSF7, SRSF9, SS18, SS18L1, SS18L2, SSB, SSBP1, SSBP4, SSH1, SSR1, SSR2, SSR4, SSRP1, SSU72, ST13, ST14, ST3GAL1, ST3GAL5, ST6GAL1, ST6GALNAC4,
ST8SIA6, STAB2, STAG1, STAG2, STAG3, STAMBP, STARD3, STARD3NL, STARD7, STAT1, STAT3, STAT4, STAT5B, STAU1, STEEP1, STIM2, STIP1, STK10, STK11IP, STK17A, STK17B, STK26, STK32B, STK38, STK39,
STK4, STK40, STN1, STOM, STOML2, STOX1, STRA13, STRAP, STX10, STX12, STX18, STX19, STX2, STX4, STX8, STXBP2, STXBP3, SUB1, SUCLG1, SUCLG2, SUCO, SUDS3, SUGCT, SUGP1, SUGP2,
SUGT1, SULT1C3, SULT4A1, SUMF2, SUMO1, SUMO3, SUMO4, SUN1, SUN2, SUPT16H, SUPT5H, SUPT6H, SUPT7L, SUPV3L1, SURF1, SUSD3, SUSD6, SUZ12, SVIP, SYCN, SYCP3, SYF2, SYN1, SYNCRIP, SYNE1,
SYNE2, SYNPO, SYPL1, SYT13, SYT14, SYT4, SYTL1, SYVN1, SZRD1, TAB2, TACC1, TACC3, TADA3, TAF11, TAF15, TAF1C, TAF1D, TAF2, TAF6, TAF7, TAF9, TAFA4, TAGAP, TAGLN, TALDO1,
TAMALIN, TANK, TAOK1, TAOK3, TAP1, TAPBP, TAPBPL, TARBP1, TARDBP, TARS1, TARS2, TARS3, TASOR, TATDN1, TATDN2, TAX1BP1, TBC1D10A, TBC1D10C, TBC1D14, TBC1D15, TBC1D17, TBC1D2, TBC1D22B, TBC1D31, TBC1D4,
TBC1D5, TBC1D8, TBC1D8B, TBC1D9B, TBCA, TBCB, TBCC, TBK1, TBKBP1, TBL1XR1, TBL3, TBPL1, TBX21, TCEA1, TCEAL1, TCEAL3, TCEAL4, TCERG1, TCF20, TCF25, TCF3, TCF7L1, TCIRG1, TCOF1, TCP1,
TCTA, TDG, TDP2, TDRD9, TECPR1, TECR, TECRL, TEDC1, TENT4A, TENT4B, TENT5C, TEPSIN, TERF1, TERF2, TERF2IP, TERT, TES, TET2, TET3, TEX2, TEX261, TEX35, TFAP4, TFDP1, TFDP2,
TFE3, TFEB, TFF1, TFPT, TFRC, TGDS, TGFB1, TGFBR2, TGFBR3, TGIF1, TGIF2, TGM7, TGOLN2, THAP11, THAP12, THAP4, THAP7, THEMIS, THEMIS2, THOC2, THOC3, THOC5, THOC7, THUMPD1, THY1,
TIA1, TIAL1, TICAM2, TIGD4, TIGD5, TIGD7, TIMCC, TIMM13, TIMM17A, TIMM17B, TIMM21, TIMM22, TIMM8B, TIMM9, TIMMDC1, TIMP1, TINF2, TIPE2, TIPE3, TIRAP, TJAP1, TJP3, TK1, TKT, TLCD3B,
TLE4, TLE5, TLK1, TLK2, TLN1, TM2D1, TM2D2, TM2D3, TM9SF2, TM9SF3, TM9SF4, TMA7, TMBIM6, TMC6, TMC8, TMCO1, TMED1, TMED10, TMED2, TMED5, TMED9, TMEM106B, TMEM109, TMEM115, TMEM117,
TMEM123, TMEM126A, TMEM126B, TMEM128, TMEM130, TMEM131, TMEM131L, TMEM134, TMEM140, TMEM147, TMEM14B, TMEM150A, TMEM163, TMEM165, TMEM168, TMEM176A, TMEM18, TMEM183A, TMEM184B, TMEM184C, TMEM196, TMEM203, TMEM204, TMEM214, TMEM222,
TMEM230, TMEM243, TMEM248, TMEM25, TMEM254, TMEM259, TMEM260, TMEM263, TMEM41B, TMEM43, TMEM44, TMEM50B, TMEM53, TMEM59, TMEM59L, TMEM63A, TMEM63B, TMEM68, TMEM70, TMEM71, TMEM80, TMEM87A, TMEM92, TMEM97, TMEM9B,
TMF1, TMIE, TMPRSS11A, TMPRSS15, TMSB10, TMSB4X, TMSB4Y, TMTC1, TMTC3, TMUB1, TMX1, TMX2, TMX3, TMX4, TNFAIP3, TNFAIP8, TNFRSF10B, TNFRSF14, TNFRSF1B, TNFSF10, TNIK, TNIP2, TNK2, TNKS, TNKS2,
TNPO1, TNPO2, TNPO3, TNRC6A, TNRC6B, TOB1, TOLLIP, TOMM20, TOMM22, TOMM34, TOMM40, TOMM7, TOMM70, TOP1, TOP2B, TOPBP1, TOR1AIP1, TOR1AIP2, TOR3A, TOX4, TP53BP2, TP53I13, TP53INP2, TPD52L2, TPI1,
TPM2, TPM4, TPMT, TPP1, TPP2, TPR, TPRKB, TPRN, TPST2, TPT1, TRA2A, TRA2B, TRADD, TRAF1, TRAF3IP3, TRAF4, TRAF5, TRAF7, TRAK2, TRAM1, TRANK1, TRAPPC10, TRAPPC12, TRAPPC14, TRAPPC2,
TRAPPC2L, TRAPPC3, TRAPPC4, TRAPPC6A, TRAPPC8, TRAT1, TRIAP1, TRIB2, TRIM13, TRIM14, TRIM22, TRIM27, TRIM28, TRIM33, TRIM37, TRIM38, TRIM41, TRIM44, TRIM51, TRIM52, TRIM63, TRIM65, TRIM7, TRIM8, TRIP12,
TRIP6, TRIR, TRMT1, TRMT11, TRMT13, TRMT2B, TRMT61A, TRMU, TRPT1, TRPV2, TRPV6, TRUB1, TSC1, TSC2, TSC22D1, TSC22D3, TSC22D4, TSEN15, TSEN34, TSG101, TSLIG3A, TSN, TSNAX, TSPAN14, TSPAN3,
TSPO, TSPOAP1, TSPYL1, TSPYL2, TSPYL4, TSR3, TSSK3, TTBK1, TTC1, TTC13, TTC14, TTC17, TTC19, TTC3, TTC31, TTF1, TTI1, TTN, TTYH2, TUBA1A, TUBA4A, TUBB, TUBGCP2, TUBGCP6, TUFM,
TUSC2, TUT1, TUT4, TUT7, TWF2, TXK, TXN, TXN2, TXNDC11, TXNDC15, TXNDC17, TXNIP, TXNL1, TXNL4A, TXNL4B, TXNRD1, TYK2, TYMS, TYROBP, TYW1, TYW5, U2AF1, U2AF2, U2SURP, UAP1,
UBA1, UBA2, UBA3, UBA52, UBA6, UBAC1, UBAP1, UBAP2, UBAP2L, UBASH3A, UBB, UBC, UBE2A, UBE2B, UBE2C, UBE2D2, UBE2D3, UBE2E1, UBE2E2, UBE2E3, UBE2F, UBE2G1, UBE2I, UBE2J1, UBE2L3,
UBE2L6, UBE2M, UBE2N, UBE2O, UBE2Q1, UBE2Q2, UBE2R2, UBE2S, UBE2V1, UBE2V2, UBE2Z, UBE3A, UBE3D, UBE4A, UBE4B, UBL3, UBL4A, UBL5, UBN1, UBP1, UBQLN1, UBQLN2, UBR1, UBR2, UBR3,
UBR4, UBR5, UBTF, UBXN1, UBXN11, UBXN4, UBXN6, UBXN7, UCHL3, UCKL1, UCMA, UCP2, UFC1, UFD1, UFM1, UFSP2, UGCG, UGP2, UHMK1, UHRF2, UIMC1, ULK4, UNC13A, UNC13C, UNC45A,
UNC50, UNC80, UPF2, UPF3A, UPK3B, UPP1, UQCC2, UQCR10, UQCR11, UQCRB, UQCRC1, UQCRC2, UQCRFS1, UQCRH, UQCRQ, URI1, URM1, UROD, UROS, USB1, USE1, USO1, USP1, USP10, USP11,
USP14, USP15, USP20, USP22, USP25, USP3, USP33, USP34, USP36, USP39, USP4, USP47, USP48, USP5, USP7, USP9X, USPL1, UTP14A, UTP14C, UTP18, UTP23, UTP3, UTP6, UXS1, UXT,
VAMP1, VAMP2, VAMP3, VAMP4, VAMP7, VAMP8, VAPB, VASH2, VAV1, VBP1, VCL, VCP, VCPKMT, VDAC1, VDAC2, VDAC3, VEZF1, VGLL4, VIM, VIPR1, VIRMA, VKORC1, VMP1, VNN2, VOPP1,
VPS13C, VPS16, VPS26A, VPS26B, VPS28, VPS36, VPS37B, VPS39, VPS4A, VPS4B, VPS51, VPS52, VPS72, VRK1, VRK3, VSIR, VTI1A, VTI1B, WAC, WAPL, WARS1, WASF2, WASHC2A, WASHC3, WASHC4,
WBP11, WBP1L, WBP2, WDFY1, WDR1, WDR11, WDR13, WDR17, WDR26, WDR37, WDR41, WDR43, WDR45, WDR45B, WDR46, WDR48, WDR54, WDR55, WDR59, WDR6, WDR7, WDR73, WDR74, WDR75, WDR77,
WDR82, WDR83, WDR83OS, WDR91, WIPF1, WIPF2, WIPI2, WNK1, WNK2, WNK4, WNT10B, WNT3A, WRAP73, WSB1, WSB2, WTAP, WWC3, WWP1, WWP2, XAF1, XAGE2, XBP1, XCL1, XKR8, XPA,
XPC, XPNPEP1, XPNPEP3, XPO1, XPO5, XPO6, XPO7, XPOT, XRCC1, XRCC5, XRCC6, XRN2, XYLT2, YARS1, YBX1, YBX3, YDJC, YEATS2, YIPF1, YIPF2, YIPF6, YJU2B, YLPM1, YME1L1, YPEL1,
YPEL5, YS003, YTHDC1, YTHDC2, YTHDF1, YTHDF2, YWHAB, YWHAE, YWHAH, YWHAQ, YWHAZ, YY1, YY1AP1, ZAP70, ZBED1, ZBED10P, ZBED5, ZBTB1, ZBTB11, ZBTB14, ZBTB18, ZBTB20, ZBTB22, ZBTB25, ZBTB35,
ZBTB38, ZBTB4, ZBTB40, ZBTB44, ZBTB48, ZBTB9, ZC3H11A, ZC3H13, ZC3H14, ZC3H15, ZC3H4, ZC3H6, ZC3H7A, ZC3HAV1, ZCCHC10, ZCCHC8, ZCCHC9, ZCRB1, ZDBF2, ZDHHC11, ZDHHC17, ZDHHC18, ZDHHC19, ZDHHC5, ZDHHC6,
ZDHHC7, ZDHHC8, ZEB1, ZFAND1, ZFAND2B, ZFAND3, ZFAND4, ZFAND5, ZFAND6, ZFC3H1, ZFP36, ZFP36L1, ZFP36L2, ZFP69, ZFR, ZFYVE16, ZFYVE26, ZGPAT, ZHX2, ZIC2, ZIM3, ZMAT2, ZMIZ1, ZMIZ2, ZMPSTE24,
ZMYM2, ZMYM3, ZMYM6, ZMYND11, ZMYND19, ZMYND8, ZNF12, ZNF136, ZNF146, ZNF148, ZNF18, ZNF181, ZNF189, ZNF195, ZNF207, ZNF211, ZNF212, ZNF217, ZNF22, ZNF224, ZNF230, ZNF236, ZNF24, ZNF263, ZNF266,
ZNF274, ZNF277, ZNF28, ZNF284, ZNF292, ZNF30, ZNF300, ZNF302, ZNF32, ZNF326, ZNF331, ZNF337, ZNF354C, ZNF384, ZNF385A, ZNF385B, ZNF394, ZNF395, ZNF410, ZNF428, ZNF444, ZNF451, ZNF462, ZNF485, ZNF511,
ZNF512B, ZNF521, ZNF526, ZNF546, ZNF547, ZNF554, ZNF562, ZNF563, ZNF565, ZNF567, ZNF573, ZNF579, ZNF581, ZNF585A, ZNF594, ZNF595, ZNF605, ZNF607, ZNF624, ZNF641, ZNF652, ZNF655, ZNF670, ZNF672, ZNF678,
ZNF680, ZNF687, ZNF692, ZNF7, ZNF704, ZNF706, ZNF721, ZNF75A, ZNF75D, ZNF76, ZNF768, ZNF786, ZNF791, ZNF813, ZNF816, ZNF823, ZNF83, ZNF84, ZNF91, ZNFX1, ZNG1F, ZNHIT1, ZNHIT3, ZNHIT6, ZNRF2,
ZNRF4, ZRANB2, ZSCAN18, ZSCAN22, ZSCAN29, ZSWIM5, ZSWIM8, ZUP1, ZXDC, ZYG11A, ZYX, ZZEF1
